Compound: Kinome_151
Species: Homo sapiens
Database: DSigDB
Evidence: kinase inhibitor profiling, Roche panel

Targets (2):
- CDC7 (cell division cycle 7): Ki 0.630957 nM
- CLK4 (CDC like kinase 4): Ki 3.16228 nM
